CD4 receptor binding
Danio rerio, Gene Ontology annotations

Binding to a CD4, a receptor found on the surface of T cells, monocytes and macrophages.

Identifier: GO:0042609
Parent terms: is a signaling receptor binding
Aspect: molecular function
Evidence codes: IBA biological aspect of ancestor; ISS sequence or structural similarity

Genes annotated directly (3):
- il16 (interleukin 16): enables, IBA
- si:dkey-92i15.4 (si:dkey-92i15.4): enables, IBA
- spg21 (SPG21 abhydrolase domain containing, maspardin): enables, ISS; IBA
